Organism: Canis lupus familiaris
Source: Gene Ontology annotations
Aspect: biological process
Evidence codes: IMP mutant phenotype

Genes annotated directly (1):
- SEC61G (SEC61 translocon subunit gamma): involved in, IMP PMID:8942632

Further genes annotated to more specific terms (7):
ATG14 ATP2A2 EZR PDZD8 SNAP29 STX17 VMP1

GO term: membrane docking
The initial attachment of a membrane or protein to a target membrane. Docking requires only that the proteins come close enough to interact and adhere.
Identifier: GO:0022406
Parent terms: is a cellular process
Child terms with annotated genes: membrane to membrane docking (1); organelle localization by membrane tethering (6)
